Organism: Homo sapiens
Source: Probes & Drugs

Targets (10):
- PKN3 (protein kinase N3): inhibitor; biochemical pActivity 5.97
- PIK3CD (phosphatidylinositol-4,5-bisphosphate 3-kinase catalytic subunit delta): inhibitor; biochemical pActivity 7.15
- ATM (ATM serine/threonine kinase): inhibitor; biochemical pActivity 6.76
- MAPK12 (mitogen-activated protein kinase 12): biochemical pActivity 5.0
- MAPK14 (mitogen-activated protein kinase 14): biochemical pActivity 5.0
- MAPK13 (mitogen-activated protein kinase 13): biochemical pActivity 5.0
- MTOR (mechanistic target of rapamycin kinase): inhibitor; biochemical pActivity 6.16
- MAPK11 (mitogen-activated protein kinase 11): biochemical pActivity 5.0
- PIK3CA (phosphatidylinositol-4,5-bisphosphate 3-kinase catalytic subunit alpha): inhibitor; biochemical pActivity 6.7
- CDC42 (cell division cycle 42): inhibitor; biochemical pActivity 6.03

Compound: SKF-86055
